Phenotype: increased immunoglobulin level
Species: Mus musculus
Database: Mouse Genome Informatics, Mammalian Phenotype annotations of single-gene genotypes
Description: greater than normal immunoglobulin level
Identifier: MP:0002461
Synonyms: hypergammaglobulinemia; increased immunoglobulin concentration
Parent terms: is a abnormal immunoglobulin level
Child terms with annotated genes: increased IgG level (201); increased IgM level (133); increased IgA level (67); increased IgD level (1); increased IgE level (87)

Genes whose perturbation gives this phenotype (44):
- Abcb1a (ATP-binding cassette, sub-family B member 1A): Abcb1a<tm1Bor>/Abcb1a<tm1Bor> PMID:9820555
- Apoe (apolipoprotein E): Apoe<tm1Unc>/Apoe<tm1Unc> PMID:18325838
- Bbs4 (Bardet-Biedl syndrome 4): Bbs4<Gt1Nk>/Bbs4<Gt1Nk> PMID:16794820
- Bcl2l11 (BCL2 like 11): Bcl2l11<tm1Sjk>/Bcl2l11<tm1Sjk> PMID:16055554
- Bmf (BCL2 modifying factor): Bmf<tm1.1Ast>/Bmf<tm1.1Ast> PMID:18299399
- Card11 (caspase recruitment domain family, member 11): Card11<unm>/Card11<unm> PMID:12818157
- Cxcr4 (C-X-C motif chemokine receptor 4): Cxcr4<tm1.1Bala>/Cxcr4<+> PMID:22438253
- Def6 (differentially expressed in FDCP 6): Def6<Gt(OST307148)Lex>/Def6<Gt(OST307148)Lex> PMID:16470246
- Dlk1 (delta like non-canonical Notch ligand 1): Dlk1<tm1Srba>/Dlk1<tm1Srba> PMID:18513163
- Efs (embryonal Fyn-associated substrate): Efs<tm1Kale>/Efs<tm1Kale> PMID:16314525
- Fas (Fas cell surface death receptor): Fas<lpr-cg>/Fas<lpr-cg> PMID:2406366; Fas<lpr>/Fas<lpr> PMID:6444324; Fas<tm1Dlo>/Fas<tm1Dlo> PMID:8671629; 3 more
- Fasl (Fas ligand): Fasl<gld>/Fasl<gld> PMID:6693832; Fasl<tm1.1Ast>/Fasl<tm1.1Ast> PMID:19794494
- Fcer2a (Fc receptor, IgE, low affinity II, alpha polypeptide): Fcer2a<tm1Kik>/Fcer2a<tm1Kik> PMID:10712348
- Fcgr2b (Fc receptor, IgG, low affinity IIb): Fcgr2b<tm1Ttk>/Fcgr2b<tm1Ttk> PMID:10981970
- Fkbp11 (FK506 binding protein 11): Fkbp11<Gt(OST298786)Lex>/Fkbp11<Gt(OST298786)Lex>
- Gnai2 (G protein subunit alpha i2): Gnai2<tm1Lbi>/Gnai2<tm1Lbi> PMID:8613481
- Gpr132 (G protein-coupled receptor 132): Gpr132<tm1Witt>/Gpr132<tm1Witt> PMID:11371358
- Hexb (hexosaminidase B): Hexb<tm1Rlp>/Hexb<tm1Rlp> PMID:14722612
- Ifih1 (interferon induced with helicase C domain 1): Ifih1<Rgsc422>/Ifih1<+> PMID:24530055
- Inpp5d (inositol polyphosphate-5-phosphatase D): Inpp5d<el20>/Inpp5d<el20> PMID:21421839
- Irf8 (interferon regulatory factor 8): Irf8<tm1Hor>/Irf8<tm1Hor> PMID:8861914
- Itgb2 (integrin beta 2): Itgb2<tm2Bay>/Itgb2<tm2Bay> PMID:9653089
- Jak1 (Janus kinase 1): Jak1<M1Mhda>/Jak1<+> PMID:23791841
- Lat (linker for activation of T cells): Lat<tm2.1Mal>/Lat<tm2.1Mal> PMID:12970761
- Lyn (Lyn proto-oncogene, Src family tyrosine kinase): Lyn<tm1Tya>/Lyn<tm1Tya> PMID:7584145
- Nfatc1 (nuclear factor of activated T cells, cytoplasmic, calcineurin dependent 1): Nfatc1<tm1Glm>/Nfatc1<tm2Glm> PMID:9462518
- Nfatc2 (nuclear factor of activated T cells, cytoplasmic, calcineurin dependent 2): Nfatc2<tm1Srf>/Nfatc2<tm1Srf> PMID:14573689
- Nfkb1 (nuclear factor of kappa light polypeptide gene enhancer in B cells 1, p105): Nfkb1<tm1Brv>/Nfkb1<tm1Brv> PMID:9529315
- Nfkbiz (nuclear factor of kappa light polypeptide gene enhancer in B cells inhibitor, zeta): Nfkbiz<tm1Aki>/Nfkbiz<tm1Aki> PMID:23453632
- Npy1r (neuropeptide Y receptor Y1): Npy1r<tm1.1Wpg>/Npy1r<tm1.1Wpg> PMID:16330815
- Ppia (peptidylprolyl isomerase A): Ppia<tm1Lubn>/Ppia<tm1Lubn> PMID:15308100
- Prap1 (proline-rich acidic protein 1): Prap1<tm1Lex>/Prap1<tm1Lex>
- Ptpn6 (protein tyrosine phosphatase, non-receptor type 6): Ptpn6<me>/Ptpn6<me> PMID:1184950
- Rasgrp1 (RAS guanyl releasing protein 1): Rasgrp1<tm1Jstn>/Rasgrp1<tm1Jstn> PMID:16301621
- Rgs1 (regulator of G-protein signaling 1): Rgs1<tm1Jhk>/Rgs1<tm1Jhk> PMID:15199133
- Rhog (ras homolog family member G): Rhog<tm1Tnr>/Rhog<tm1Tnr> PMID:14701744
- Sesn1 (sestrin 1): Sesn1<tm1a(EUCOMM)Wtsi>/Sesn1<tm1a(EUCOMM)Wtsi> PMID:28114291
- Sirt1 (sirtuin 1): Sirt1<tm1Mcby>/Sirt1<tm1Mcby> PMID:18687325
- Tcirg1 (T cell, immune regulator 1, ATPase, H+ transporting, lysosomal V0 protein A3): Tcirg1<tm1Utku>/Tcirg1<tm1Utku> PMID:15294947
- Tcra (T cell receptor alpha chain): Tcra<tm1Mjo>/Tcra<tm1Mjo> PMID:8208291
- Tnip1 (TNFAIP3 interacting protein 1): Tnip1<tm1.1Pcoh>/Tnip1<tm1.1Pcoh> PMID:21606507
- Traf3ip2 (TRAF3 interacting protein 2): Traf3ip2<tm1.1Lix>/Traf3ip2<tm1.1Lix> PMID:15485634
- Zap70 (zeta-chain (TCR) associated protein kinase): Zap70<m1Saka>/Zap70<m1Saka> PMID:14647385
- Zc3h12a (zinc finger CCCH type containing 12A): Zc3h12a<tm1Aki>/Zc3h12a<tm1Aki> PMID:19322177

Further genes annotated to more specific terms (264):
Adcy9, Adgrg3, Aicda, Asf1b, Ash1l, Atm, Avpr1a, B2m, B3gnt5, B4galt1, Bach2, Bank1, Bbx, Bcl10, Bcl3, Bhlhe40, Birc3, Blk, Btk, Btla, Btn2a2, C1qtnf3, C1qtnf6, C9orf72, Cabin1,
Cacnb4, Ccdc171, Ccl2, Ccl28, Ccr1, Ccr2, Ccr4, Ccr5, Ccr6, Ccr7, Cd1d1, Cd209b, Cd22, Cd274, Cd28, Cd40, Cd69, Cd72, Cd79a, Cd79b, Cd81, Cd8b1, Cdkn1a, Cebpb, Ch25h,
Chrna4, Chrnb2, Ciita, Clec4a2, Cmah, Col17a1, Coxfa4l3, Cr2, Crtc1, Ctse, Cxcr2, Cybb, Cyld, Cyp19a1, Dck, Dkk3, Dock2, Dok3, Dsg3, Dsg4, Dusp4, Ebf1, Efhd2, Enpp3, Esr1,
Fcer1g, Fcgr1, Fcmr, Fcrla, Fcrlb, Fgl2, Flg, Flt3l, Foxp3, Fyn, Gabpb2, Gadd45a, Gapt, Gba1, Ggta1, Gimap1, Gm40600, Gmfg, Gpr15lg, Grk6, H2, H2-Ab1, H2-Oa, Hmgn5, Hr,
Hrh1, Hsd17b11, Hsd17b14, Icos, Ifit2, Ifitm1, Ifng, Igh, Igh-7, Igh-8, Igh-J, Igha, Ighd, Ighg1, Ighg2c, Ighm, Ikzf1, Ikzf3, Il10, Il10ra, Il13, Il13ra1, Il13ra2, Il17f, Il2,
Il21, Il21r, Il25, Il2ra, Il2rb, Il31ra, Il4, Il4ra, Il6, Il6st, Inca1, Itgb3, Itk, Jak3, Jchain, Klra8, Kprp, Lama2, Lax1, Lck, Lcp2, Lepr, Lgals2, Lgals3, Lmbr1l,
Lpar2, Lrrc8a, Lta, Ltb, Ly86, Man2a1, Map3k8, Map4k5, Mavs, Mbl1, Metrnl, Mgat5b, Mims2, Mir150, Mlh1, Mmp25, Mmp9, Myd88, Mysm1, Nedd4, Nfe2l2, Nfkb2, Nfkbia, Nfkbie, Nhej1,
Niban3, Nipal3, Nlrp1a, Nlrp6, Noa, Nos2, Nudcd3, Otud7b, Pdcd1, Pdcd1lg2, Pigr, Pik3ap1, Pik3c2a, Pik3cd, Pip4k2c, Pkn1, Plcl2, Pld4, Pnp, Polb, Pou2af1, Pparg, Prkcd, Prkdc, Pstpip2,
Ptgs2, Ptpn22, Ptprc, Pycard, Rabgef1, Rac2, Rassf5, Rc3h1, Reg3g, Rel, Relb, Retnla, Retnlb, Rgs13, Rnf128, Ro60, Rora, Rubcn, Runx3, Samsn1, Scarf1, Scgb1a1, Selp, Sema4b, Sh2b2,
Sh2d1a, Sharpin, Siglecg, Spi1, Spib, Spta1, Stat1, Stat6, Sting1, Stk4, Syk, Tank, Tbc1d10c, Tbk1, Tbx21, Tg, Timd4, Tlr8, Tmem219, Tmem234, Tmem79, Tnf, Tnfrsf13b, Tnfrsf21, Tnfrsf9,
Tnfsf10, Tnfsf13, Trex1, Tyrobp, Unc93b1, Ung, Uxs1, Vav1, Vsir, Was, Wipf1, Zc3h12c, Zfp318, Zscan10
